Organism: Mus musculus
Source: Enrichr library TRRUST Transcription Factors 2019
Set type: curated targets of a transcription factor
Resource: https://www.grnpedia.org/trrust/

Genes (9):
Ccnd1 Ccnd2 Ccng2 Cdkn1b Gadd45a Lcn2 Nol3 Sirt1 Socs3

Set: FOXO3 mouse
